Organism: Homo sapiens
Source: miEAA, NPInter mature

microRNAs (1):
- hsa-miR-100-5p

microRNA set: UNC50
